Relations of Homo sapiens AAMP in MSigDB transcription factor motif sets, through Pathway Commons

AAMP has its expression controlled by AR; CEBPA; E4F1; EBF2; EGR4; ESRRA; ETS2; FOXJ2; FOXO4; HSF1; HSF2; IRF7; KAT2B; MAZ; NR1H4; PAX4; RREB1; VDR.